# positive regulation of collagen biosynthetic process (GO:0032967)

Organism: Mus musculus
Source: miEAA, GO Annotations mature

microRNAs (1):
- mmu-miR-34a-5p
